Disease: Fetal Growth Retardation
Species: Mus musculus
Database: Rat Genome Database disease ontology annotations
Description: The failure of a FETUS to attain its expected FETAL GROWTH at any GESTATIONAL AGE.
Identifier: DOID:9002231
Synonyms: intrauterine growth restriction; Intrauterine Growth Retardation; IUGR
Parent terms: is a Fetal Diseases; is a Growth Disorders
Child terms with annotated genes: Bowen-Conradi syndrome (1); IMAGe syndrome (1); Seckel syndrome 4 (1); Neu-Laxova syndrome 1 (2); Wiedemann-Rautenstrauch syndrome (2); fetal akinesia deformation sequence syndrome (29); trichohepatoenteric syndrome (3); GRACILE syndrome (2); IMAGEI Syndrome (1); X-linked Microhydranencephaly (1); Hoyeraal-Hreidarsson Syndrome (5); Silver-Russell Syndrome 3 (1); Microcephalic Osteodysplastic Primordial Dwarfism (5); Permanent Neonatal Diabetes Mellitus, with Cerebellar Agenesis (1)
Evidence codes: IDA direct assay; IMP mutant phenotype; ISO sequence orthology

Genes annotated directly (123):
- Abcb1a (ATP-binding cassette, sub-family B member 1A): ISO PMID:16225763
- Ace (angiotensin I converting enzyme): ISO PMID:24847689
- Acta2 (actin alpha 2, smooth muscle, aorta): ISO from CTD PMID:28157488
- Adipoq (adiponectin, C1Q and collagen domain containing): treatment, ISO PMID:23533720
- Adipor1 (adiponectin receptor 1): treatment, ISO PMID:23533720
- Adipor2 (adiponectin receptor 2): treatment, ISO PMID:23533720
- Agt (angiotensinogen): ISO from CTD PMID:17537837; ISO PMID:20530295; ISO PMID:26270574
- Agtr1a (angiotensin II receptor, type 1a): ISO PMID:21303825
- Agtr2 (angiotensin II receptor, type 2): ISO PMID:21303825
- Aldh18a1 (aldehyde dehydrogenase 18 family, member A1): ISO PMID:26320891
- Anapc2 (anaphase promoting complex subunit 2): ISO PMID:25724728
- Apoe (apolipoprotein E): ISO PMID:19923365
- Apoh (apolipoprotein H): IDA PMID:24642748
- Arg1 (arginase, liver): ISO PMID:29741931
- Aspm (abnormal spindle microtubule assembly): ISO from ClinVar PMID:14574646
- Atp5f1a (ATP synthase F1 subunit alpha): ISO PMID:26633942
- Atp5f1b (ATP synthase F1 subunit beta): ISO PMID:26342040
- Bax (BCL2-associated X protein): treatment, ISO PMID:22932950
- Bcl2 (B cell leukemia/lymphoma 2): treatment, ISO PMID:22932950
- Bmp4 (bone morphogenetic protein 4): ISO PMID:22710965
- Cacna1c (calcium channel, voltage-dependent, L type, alpha 1C subunit): ISO PMID:20873977
- Cacna1d (calcium channel, voltage-dependent, L type, alpha 1D subunit): ISO PMID:20873977
- Cad (carbamoyl-phosphate synthetase 2, aspartate transcarbamylase, and dihydroorotase): ISO PMID:3973436
- Casp3 (caspase 3): treatment, ISO PMID:22932950
- Col2a1 (collagen, type II, alpha 1): ISO PMID:22995397
- Comt (catechol-O-methyltransferase): ISO from CTD PMID:23667712
- Cps1 (carbamoyl-phosphate synthetase 1): ISO PMID:3973436
- Crebbp (CREB binding protein): ISO from ClinVar PMID:25741868
- Cth (cystathionine gamma lyase): ISO from CTD PMID:28157488
- Cyp11a1 (cytochrome P450, family 11, subfamily a, polypeptide 1): ISO PMID:17881205
- Cyp11b1 (cytochrome P450, family 11, subfamily b, polypeptide 1): ISO PMID:19923365
- Cyp11b2 (cytochrome P450, family 11, subfamily b, polypeptide 2): ISO PMID:19923365
- Cyp1a1 (cytochrome P450, family 1, subfamily a, polypeptide 1): ISO PMID:16225763; ISO PMID:17706398; ISO PMID:18442069
- Dars1 (aspartyl-tRNA synthetase 1): ISO from ClinVar PMID:25741868
- Ddx3x (DEAD box helicase 3, X-linked): ISO from ClinVar PMID:25741868
- Des (desmin): ISO from CTD PMID:28157488
- Dhcr24 (24-dehydrocholesterol reductase): ISO from ClinVar PMID:25741868
- Dlk1 (delta like non-canonical Notch ligand 1): ISO from CTD PMID:27776119
- Dnmt1 (DNA methyltransferase 1): ISO PMID:12869365; ISO PMID:16380407; ISO PMID:24717552
- Dnmt3b (DNA methyltransferase 3B): ISO PMID:24717552
- Dusp1 (dual specificity phosphatase 1): ISO PMID:12487923
- Dusp5 (dual specificity phosphatase 5): ISO PMID:16940436
- Elk1 (ETS transcription factor ELK1): ISO PMID:20008130
- Esrrg (estrogen-related receptor gamma): ISO from CTD PMID:35220427
- Fas (Fas cell surface death receptor): ISO PMID:16169656 | susceptibility, ISO PMID:15695771
- Fasl (Fas ligand): ISO PMID:16169656 | severity, ISO PMID:23582102
- Fos (Fos proto-oncogene, AP-1 transcription factor subunit): treatment, ISO PMID:26322574
- Fto (FTO alpha-ketoglutarate dependent dioxygenase): ISO PMID:25054679
- G6pc1 (glucose-6-phosphatase catalytic subunit 1): ISO PMID:15448092; ISO PMID:23744881
- Gdnf (glial cell line derived neurotrophic factor): ISO PMID:25986755
- Ghrl (ghrelin): disease progression, ISO PMID:20637157
- Ghsr (growth hormone secretagogue receptor): disease progression, ISO PMID:20637157
- Glud1 (glutamate dehydrogenase 1): ISO from CTD PMID:19500843
- Gria1 (glutamate receptor, ionotropic, AMPA1 (alpha 1)): ISO PMID:20398734
- Grik2 (glutamate receptor, ionotropic, kainate 2 (beta 2)): ISO from ClinVar PMID:25741868
- Grin2a (glutamate receptor, ionotropic, NMDA2A (epsilon 1)): ISO PMID:20398734
- Grin2b (glutamate receptor, ionotropic, NMDA2B (epsilon 2)): treatment, ISO PMID:20423831
- Gstm1 (glutathione S-transferase, mu 1): ISO PMID:19147266 | susceptibility, ISO PMID:22310945
- Gstt1 (glutathione S-transferase, theta 1): ISO PMID:19147266 | susceptibility, ISO PMID:22310945
- Hadha (hydroxyacyl-CoA dehydrogenase trifunctional multienzyme complex subunit alpha): ISO PMID:11124150
- Hdac1 (histone deacetylase 1): ISO PMID:16380407; ISO PMID:18464933; ISO PMID:24717552
- Hdac2 (histone deacetylase 2): ISO PMID:24717552
- Hnf4a (hepatic nuclear factor 4, alpha): ISO PMID:20126273
- Hsd11b2 (hydroxysteroid 11-beta dehydrogenase 2): ISO PMID:17272666
- Igf1 (insulin-like growth factor 1): ISO PMID:19088829 | onset, ISO PMID:24239160 | treatment, ISO PMID:15506645; ISO PMID:9284279
- Igf1r (insulin-like growth factor I receptor): ISO PMID:12536576; ISO from CTD PMID:14657428; ISO PMID:14657428 | onset, ISO PMID:24239160
- Igf2 (insulin-like growth factor 2): ISO from CTD PMID:12087403; ISO PMID:1408464
- Igf2r (insulin-like growth factor 2 receptor): ISO PMID:1408464
- Igfbp3 (insulin-like growth factor binding protein 3): ISO PMID:16923367; ISO PMID:19217707; ISO PMID:19591553; 2 more | treatment, ISO PMID:15506645
- Il1a (interleukin 1 alpha): ISO PMID:11005132
- Irs1 (insulin receptor substrate 1): ISO PMID:22995397
- Irs2 (insulin receptor substrate 2): ISO PMID:20720385
- Kdm6a (lysine (K)-specific demethylase 6A): ISO from ClinVar
- Lep (leptin): ISO PMID:21353474
- Mdm2 (MDM2 proto-oncogene): ISO PMID:15563574
- Mecp2 (methyl CpG binding protein 2): ISO PMID:16380407
- Mmp2 (matrix metallopeptidase 2): ISO PMID:17367869; ISO from CTD PMID:28157488
- Mthfd1 (methylenetetrahydrofolate dehydrogenase (NADP+ dependent), methenyltetrahydrofolate cyclohydrolase, formyltetrahydrofolate synthase): IMP PMID:22378735 | susceptibility, ISO PMID:18771981; ISO PMID:25118499
- Muc1 (mucin 1, transmembrane): ISO PMID:19287349
- Muc2 (mucin 2): ISO PMID:19287349
- Muc4 (mucin 4): ISO PMID:19287349
- Nfe2l2 (nuclear factor, erythroid derived 2, like 2): ISO PMID:25171874 | treatment, ISO PMID:23910525
- Nipbl (NIPBL cohesin loading factor): ISO from ClinVar
- Nos1 (nitric oxide synthase 1, neuronal): ISO PMID:19709742
- Nos2 (nitric oxide synthase 2, inducible): ISO PMID:19709742
- Nos3 (nitric oxide synthase 3, endothelial cell): ISO PMID:19709742; ISO from CTD PMID:22421449; ISO PMID:29741931
- Nr3c1 (nuclear receptor subfamily 3, group C, member 1): ISO PMID:17272666; ISO PMID:20388836
- Orc1 (origin recognition complex, subunit 1): ISO from CTD PMID:21358633
- Otc (ornithine transcarbamylase): ISO PMID:8929856
- Pck1 (phosphoenolpyruvate carboxykinase 1, cytosolic): ISO PMID:12538794
- Pdgfa (platelet derived growth factor, alpha): ISO PMID:11005132
- Pdgfb (platelet derived growth factor subunit B): ISO PMID:11005132
- Pdx1 (pancreatic and duodenal homeobox 1): ISO PMID:18464933
- Pnpo (pyridoxine 5'-phosphate oxidase): ISO from ClinVar PMID:24266778
- Poc1a (POC1 centriolar protein A): ISO from ClinVar PMID:25741868
- Pomc (pro-opiomelanocortin-alpha): ISO PMID:19390493
- Pparg (peroxisome proliferator activated receptor gamma): ISO PMID:21425435
- Ppargc1a (peroxisome proliferative activated receptor, gamma, coactivator 1 alpha): ISO PMID:18433551
- Prdx6 (peroxiredoxin 6): ISO PMID:25171874
- Ptger3 (prostaglandin E receptor 3 (subtype EP3)): ISO PMID:15990166
- Ptgs2 (prostaglandin-endoperoxide synthase 2): ISO PMID:17272666
- Ptpn11 (protein tyrosine phosphatase, non-receptor type 11): treatment, ISO PMID:19491300
- Pycr1 (pyrroline-5-carboxylate reductase 1): ISO from ClinVar PMID:23531708
- Rbp1 (retinol binding protein 1, cellular): ISO from CTD PMID:28157488
- Ren1 (renin 1 structural): ISO from CTD PMID:17537837
- Serpine1 (serine (or cysteine) peptidase inhibitor, clade E, member 1): ISO PMID:8018914
- Sin3a (SIN3 transcription regulator family member A): ISO PMID:18464933
- Slc2a1 (solute carrier family 2 (facilitated glucose transporter), member 1): ISO PMID:11738800; ISO PMID:9886959
- Slc2a2 (solute carrier family 2 (facilitated glucose transporter), member 2): ISO PMID:9886959
- Slc2a3 (solute carrier family 2 (facilitated glucose transporter), member 3): ISO PMID:11738800
- Slc38a2 (solute carrier family 38, member 2): ISO PMID:21812961
- Slfn14 (schlafen 14): ISO from ClinVar PMID:25741868
- Smarca4 (SWI/SNF related, matrix associated, actin dependent regulator of chromatin, subfamily a, member 4): ISO PMID:25972460
- Sod1 (superoxide dismutase 1, soluble): ISO from CTD PMID:21893188
- Son (Son DNA binding protein): ISO from ClinVar
- Srebf1 (sterol regulatory element binding transcription factor 1): ISO PMID:19017816
- Star (steroidogenic acute regulatory protein): ISO PMID:17881205
- Tfam (transcription factor A, mitochondrial): ISO from ClinVar PMID:27448789
- Tff3 (trefoil factor 3, intestinal): ISO PMID:19287349
- Thra (thyroid hormone receptor alpha): ISO from CTD PMID:29753845
- Thrb (thyroid hormone receptor beta): ISO from CTD PMID:29753845
- Unc13a (unc-13 homolog A): ISO PMID:18787382
- Vdr (vitamin D (1,25-dihydroxyvitamin D3) receptor): ISO PMID:25716068

Further genes annotated to more specific terms (52):
Acta1, Adss1, Agk, Agrn, Aldh5a1, Asah1, Bcs1l, Bltp1, Cdkn1c, Chrnd, Cntnap1, Cpap, Dclre1b, Dkc1, Dock7, Dok7, Dync1h1, Ears2, Ecel1, Emg1, Fbln1, Gfra4, Gldn, Gpkow, mt-Ts1,
Musk, Myh11, Myh7, Nalcn, Nde1, Nup88, Pcnt, Phgdh, Piezo2, Pole, Polr3a, Pot1a, Psat1, Ptf1a, Rapsn, Ror2, Rtel1, Ryr1, Ryr2, Scn8a, Skic2, Skic3, Spag16, Tert, Tmpo,
Unc50, Vps13d
